Organism: Homo sapiens
Source: miEAA, miRTarBase mature

microRNAs (55):
- hsa-miR-106a-3p
- hsa-miR-1180-5p
- hsa-miR-122-5p
- hsa-miR-1236-3p
- hsa-miR-130a-3p
- hsa-miR-130b-3p
- hsa-miR-1323
- hsa-miR-193b-5p
- hsa-miR-203a-3p
- hsa-miR-301a-3p
- hsa-miR-301b-3p
- hsa-miR-3124-3p
- hsa-miR-3135b
- hsa-miR-3187-3p
- hsa-miR-3190-5p
- hsa-miR-3622b-5p
- hsa-miR-3652
- hsa-miR-3663-5p
- hsa-miR-3666
- hsa-miR-3675-3p
- hsa-miR-371b-5p
- hsa-miR-373-5p
- hsa-miR-3926
- hsa-miR-4295
- hsa-miR-4430
- hsa-miR-4435
- hsa-miR-4485-5p
- hsa-miR-454-3p
- hsa-miR-4635
- hsa-miR-4684-5p
- hsa-miR-4695-3p
- hsa-miR-4701-5p
- hsa-miR-4707-5p
- hsa-miR-4716-5p
- hsa-miR-4738-3p
- hsa-miR-4755-3p
- hsa-miR-4781-3p
- hsa-miR-483-5p
- hsa-miR-504-3p
- hsa-miR-5193
- hsa-miR-5197-5p
- hsa-miR-548o-3p
- hsa-miR-548s
- hsa-miR-588
- hsa-miR-6131
- hsa-miR-616-5p
- hsa-miR-670-3p
- hsa-miR-6771-3p
- hsa-miR-6788-3p
- hsa-miR-6791-3p
- hsa-miR-6829-3p
- hsa-miR-6849-3p
- hsa-miR-6881-3p
- hsa-miR-7114-3p
- hsa-miR-877-3p

microRNA set: FLYWCH2
